Organism: Arabidopsis thaliana
Source: Gene Ontology annotations
Aspect: molecular function
Evidence codes: IDA direct assay; IEA electronic annotation

Genes annotated directly (1):
- CYP82C2 (cytochrome P450, family 82, subfamily C, polypeptide 2): enables, IDA PMID:26352477; IEA

GO term: indole-3-carbonyl nitrile 4-hydroxylase activity
Catalysis of the reaction: indole-3-carbonyl nitrile + NADPH +O2=4-hydroxyindole-3- carbonyl nitrile + NADP+ + H20.
Identifier: GO:0106149
Parent terms: is a oxidoreductase activity, acting on paired donors, with incorporation or reduction of molecular oxygen, reduced flavin or flavoprotein as one donor, and incorporation of one atom of oxygen
